TDRKH (Homo sapiens): relations recorded in MSigDB transcription factor motif sets

TDRKH has its expression controlled by MYOD1; SP1; TCF3.